microRNA set: GGCACUC
Species: Gallus gallus
Database: miEAA, miRBase Seed family mature

microRNAs (1):
gga-miR-6578-3p
